# membrane (part 5 of 5)

Organism: Homo sapiens
Source: Gene Ontology annotations
Aspect: cellular component
Further genes annotated only to more specific terms: 4115
Evidence codes: EXP inferred from experiment; HDA high-throughput direct assay; IBA biological aspect of ancestor; IC inferred by curator; IDA direct assay; IEA electronic annotation; IMP mutant phenotype; IPI physical interaction; ISS sequence or structural similarity; NAS non-traceable author statement; RCA reviewed computational analysis; TAS traceable author statement

A lipid bilayer along with all the proteins and protein complexes embedded in it and attached to it.

Genes annotated directly: located in, IEA, continued:
C14orf132, RGS20, TRIL, PRSS12, C9orf57, FFAR2, TMEM31, SLC7A3, KCNK6, SMCO3, TMEM271, CLDN18, PTPN4, SIDT1, ORMDL1, XKR6, TMEM210, OR2Z1, DPY19L4, PRKCD, ABCA7, CDH8, RAP2A, PRO1933, ABCA6,
AKAP10, PDGFB, CLCA1, STX10, PCDHA1, LINC00862, PCDH11X, KCND2, AZIN2, P2RX6, RRAS, OR10AG1, BTNL9, A0A2R8Y5I8, XYLT1, SLITRK4, AVPR1A, SLC6A13, BTN1A1, NPNT, STX7, SLC24A2, SLC30A6, LOXL4, CACNA1I,
OR1N1, GPR12, KCNK17, GPRC5B, PTK7, RALB, LY9, CDHR4, BNIP3, UGT3A2, PCDHGB7, ERO1B, MS4A1, CLDND1, GRIN2C, OR4C45, TRPM6, TSPAN33, CCR6, CDH15, RHBDD1, GABRB2, OPN1SW, OR1I1, OR7E24,
ACVR1B, VAMP4, VASN, FCGRT, PDGFD, ADD2, XYLT2, GRINA, PCDHGB1, LPCAT2, FAT3, SPCS1, C9JQL5, SLC9A4, MEGF9, ARHGAP17, TSPAN7, STARD13, NETO2, C5orf15, SLC22A17, PARL, TMTC1, NPY5R, GRB2,
SELE, ADAM8, B3GALNT1, SLC37A3, PCNX4, SLC39A9, PIGM, SPATA31J1, LIMK1, GPR132, SURF1, TMEM100, CCR3, ANTXR1, CCR9, SCEL, OR56A4, STX18, ASGR2, PROM2, FUT5, CPE, OR2L13, WBP1L, OR10A3,
OR5M11, RNF141, ABCD2, OR2T4, SMIM3, CCNB1, SFXN3, MS4A18, TMEM107, RNF130, VIPR2, GLRA3, GPR62, HHLA2, MDGA1, RHD, SLC35G1, ITGAE, TBC1D3L, MTCL3, AQP8, IFI27L2, JAK1, GPR42, SRD5A1,
MEP1B, OR2A12, HCRTR1, OR52A1, MS4A3, MFSD8, OR5T1, KITLG, TMDD1, AGPAT2, GCA, SIGLEC9, OR14J1, IL13RA2, ANTXR2, CACNA2D4, SMIM5, TMEM205, OR9G4, TMEM215, PCNX1, SLC28A1, ABCC3, UGT8, MARCKS,
SLC36A3, DRD5, HTR3E, ADRA2A, PLPPR2, OR13F1, SYNE4, OR52W1, GPR52, CHRNA6, UNC13D, OR52L1, LYPD6, MC5R, EDNRB, ABCG2, CHRM4, TPO, TMEM185A, MS4A6A, NPIPB3, ABCC11, TNFRSF13B, XKR8, MAP1LC3A,
OR13J1, TSBP1, DYM, RXFP2, CTSS, PTGDR2, OR6C74, CNGA4, GPR65, SLC46A1, TSPAN17, EFNA4, TAAR6, CCR5, CXCR4, OR5B2, LMBR1, HLA-DRB5, HTR7, VSIG10L, NPR1, MYMK, SLC2A14, PCDHGA4, TAAR5,
ERC1, MARVELD3, FRAS1, TSPAN32, OR4K3, TMPPE, SYP, SLC28A3, YIPF4, GABRG3, OR3A2, OR5I1, TMEM252, SLC23A1, SLC39A8, GRM8, LY6G6E, GPR87, SPATA9, PCDH11Y, CAPZA3, OR52L2P, DNAJC25, EPHB1, GPR78,
SMIM19, SDC2, DOC2B, CDH12, PRRG1, GPR75, PHLPP1, RHBDF2, RNF215, OR6C70, RDH8, LRRC24, SPRED2, EFNB2, OR8A1, TENM2, CLDN11, XKRY, NPY2R, ITGA7, HTR1A, GPR179, GPR27, SLC5A12, NTRK3,
GPR6, CATSPER4, MGAT4D, TLCD1, TM2D3, RASAL2-AS1, OR5AR1, MTNR1A, SLC30A9, OR8D2, TMEM71, OR10C1, PCDHB1, CXCR6, KCNMB3, KLRC4, LINGO4, TVP23B, CSF1R, FFAR4, SLC15A3, HIGD1A, RIMS2, OR4D6, ADAM2,
SNAP91, SMIM34, ACY3, CLEC17A, GP5, CDH7, CD163L1, GABRB3, STRN3, TMPRSS5, BTN2A3P, GPR183, FASLG, FAIM2, SCN10A, RAB4A, OR51E1, CD4, ASIC1, VAMP1, KCNH4, ASIC4, TRPC1, ABCB11, VSIG8,
OR6X1, UQCR10, GPR31, XKR7, SMIM7, GCNT4, MDH2, PHACTR2, BEAN1, ST7, SMIM41, OR4M1, FMO6P, PROKR2, OR2F2, LAYN, EVA1C, SIRPB2, NPFFR2, RMDN2, STX6, OR52M1, TMEM183BP, HCN3, OR2H1,
YIPF2, OR56B2, CHODL, SLC29A4, DCC, GRPR, OR4N4, CD83, TMPRSS2, GPR119, SYNGAP1, OR1J4, GPR32, MS4A12, OR8U3, HSD17B8, SLC22A5, FAM163B, ABCA1, KCNMB1, FAM171B, TAAR8, TMEM225B, HTR2C, CFI,
OR56B4, OR4C13, HOMER1, MRGPRX1, OR2G2, MYADML2, HRCT1, DRD1, OR52B2, SLC6A19, TMEM143, OR4D2, TCTN2, DPY19L2, SYTL5, KSR2, TTTY13, EFNB1, MXRA7, LINC00301, FAM187A, MAST1, SLMAP, OXA1L, OR2AG1,
TSNARE1, CHMP3, S1PR5, KCNJ14, KCNK7, NMBR, VSIG10, TMEM255B, MYCBPAP, PCDHGA9, MST1R, IMMP1L, CNTNAP5, JUP, CD164L2, NPR3, ARB2BP, IFNAR2, TMEM134, C5AR1, DCBLD2, PRLHR, ABHD3, NDRG4, CLEC4F,
SCN4B, TCP11, HRH4, OR13D1, TMEM216, TSPAN11, CD96, MEP1A, FXYD2, TMEM273, MPZL3, TMEM139, PCDHB15, TMEM125, PRTG, CCDC188, FREM3, SLC35G2, SUCNR1, OTOP1, S1PR1, LMTK3, ADAM29, PCDHGA10, KCNK5,
VTI1A, TSPAN3, DSC2, PCDH9, TMEM82, GPR173, P2RY10, XKRX, LEPR, CNR2, OR4C15, CACNA1G, CD70, OR2C1, TMEM275, CDHR5, SPRY1, JKAMP, PHTF2, SGCG, JAK3, CD2, BAIAP2, BMPR1B, STOML3,
PIEZO1, PCDH1, OR7C1, SMIM10, ACE, GAPT, DSG4, LRRN3, TSPAN10, SHISA4, GPR4, P2RY8, OR10H1, NPY1R, UNC5B, OR52E8, B3GALNT2, TMEM35B, CLDN24, PAQR9, HLA-DOB, CACNG4, AKT3, OR7G2, SMIM33,
GPR146, EXTL1, OR5L2, SPATA31F3, MRGPRE, BTN2A2, TLCD5, NDUFS1, NDUFA12, TMEM50A, FZD1, ADORA2B, GRIA2, STXBP6, PCDHAC1, SDC4, PTCRA, OR14A2, NEO1, CDH22, CPLX3, LRTM1, VCAM1, OR7A10, CD79A,
CCNB2, JAG2, OR8H1, CLDND2, ABCB7, GLIPR1L2, CACFD1, IFITM10, OR6T1, OR9G1, HERC1, GPR153, TBC1D3H, NDUFAF2, OR4D5, SLC39A4, OR11H2, TRPV2, ATP12A, SSTR4, GRIN2A, B3GNT9, KCNJ13, OR9G9, PGAP6,
GPR21, BBS4, RAC2, OR2B8, ADCK2, LTBR, CLMN, STX2, FLT3, SYT13, DLL4, MGAM2, DNAJC5G, IL7R, OR10D4P, FAM234A, RHBG, OR8D4, OR52B4, OR14K1, OR9A1P, ATP5ME, LRRC37A, MPZ, HERPUD2,
TNFRSF11A, SUSD4, TNFSF11, MS4A10, OR8U1, HTR3C, ENTREP3, PNPLA7, GPHRA, KCNQ3, PCDHA2, A6NDX4, CDH16, CCDC32, B3GNT8, EFNA3, KCNK9, TMEM191A, TMPRSS11A, OR2AG2, RFT1, PTCH1, PPP2R2B, TRAF3, PDGFC,
SH2B1, SMIM47, OPN1MW2, PRNP, KCNH1, OR2T10, OR2T34, OR4S2, TVP23A, PDE6B, MRGPRX4, VSIG1, SLFN12L, SIRAL2, CR1L, FUT2, TMEM191C, EPB42, MRGPRD, OR1A1, OR1L3, TMCO5B, EPHA5, CALM1, OR56A5,
EFNA1, OR1F12P, CHRNE, HTR1D, SNORC, SLC25A38, TPCN2, GPR33, IFITM3, GPR101, PROCR, KCNN4, SGCZ, SLC37A2, MPP7, MS4A8, P2RY4, OR51F2, OR2T6, IL1RAPL2, C1GALT1C1, SELL, ITPRIPL2, OR56A3, SUN1,
SLC30A8, THSD7B, HRAS, RGS17, TMEM178A, CCDC163, TM7SF2, MXRA8, MPZL1, PCDHGC4, TMC7, CD200R1L, ACP4, RAB40AL, TBXA2R, KCNC4, SDIM1, LHFPL3, LMTK1, KCNMB4, PON2, HCN2, TRAM1L1, CMTM8, SCNN1G,
SLCO1B7, CYB561D1, GABRA4, SPAG4, KCNE4, TMEM47, UGT2A1, MAS1, HCRTR2, PTPRM, OR51H1, TAAR9, TRPM7, KCNJ4, MFNG, SEMA4B, SMIM31, SLC4A11, CCR7, TMEM120A, CSF3R, BTNL3, ADIPOR2, OR4F17, NDUFS8,
RNF148, PCDH15, OR8G2P, OR52E4, GPM6B, REEP2, FREM2, OR52E5, QSOX2, OR10J5, RAMP1, GPR32P1, FAM156A, SLC39A5, AKAP12, B3GALT5, OR7G1, RNF228, SLC30A7, PCDHA3, PTGER1, OR2L5, GPR83, SLC35A3, DNAJC5B,
TSPAN4, PPM1G, OR2T35, MTARC1, PALM2AKAP2, CD34, PAQR5, CTXN2, LRRC4, ABCB10, ATRNL1, PRND, SLAMF7, CD63, FAT2, PLPPR3, KCNK15, TMEM79, TMUB2, GABBR1, CMTM5, SLC38A3, LRIG2, MS4A6E, GRM5,
CSMD1, OR5H8, SDHA, SPATA31C2, DNM1, MFSD12, FLRT1, TMEM278, OR7C2, MANBAL, KCNH7, ZDHHC11B, B3GNT2, LRP11, TNFSF4, CLEC9A, STYK1, MS4A4E, FAM174C, OR4N5, SLC7A9, OR4C5, OR6B1, ANTXRL, PCDH10,
C16orf54, ABO, SLC26A7, OR1D4, KIAA0040, OR5B3, GRIA3, SFXN2, OR5M3, OR5D13, CD163, OR8I2, FMR1NB, CEACAM21, SMO, TBC1D3F, OR4S1, FCER1G, RHBDD2, KCNB1, NPIPB5, HIGD2B, SLC6A4, GNAT2, SLC7A8,
CLEC14A, OR1E2, SLC35F1, GPR174, IRAG1, YIPF6, B9D1, OR8B4, OR8B12, C1orf210, TMEM253, STXBP5L, PIGQ, CEACAM3, LPAR2, OR10G4, TMEM222, VN1R1, CLCNKA, UBR3, STX5, LRTOMT, CYSTM1, HRH3, TPTE2,
SLC7A13, BDKRB2, LINGO3, SMIM40, CACNG2, ADRA1A, CACNG6, SLC19A1, EBP, LRIT2, OR56B1, POFUT3, RNF150, HLA-DPA1, TMEM141, ELOVL4, OR1D2, HHIPL1, MPZL2, CATSPER1, C5AR2, TMEM234, PCDHA9, GRIK2, EVI2A,
LRP2, MTNR1B, FUT6, GPR45, CNTNAP3C, DDHD2, SIGLEC11, TEX29, OR51A7, PCDHA4, STEAP1B, DDR2, PSTPIP2, IFITM2, DRD2, OTOA, SYNE2, S1PR4, LPAR3, FAM87A, CEACAM19, VAMP5, ERBB3, ABCC2, TBC1D3I,
P2RY2, CCR10, SIGLEC5, TNMD, EPHA3, SCARF2, IFITM5, ZNF593OS, CLTB, LAMP3, OR52A4P, DHRS3, NPIPB13, SLC29A3, SLC39A11, FXYD1, LRRC3, LRRC19, ERAS, SSTR5, OR4A15, TMEM42, SMIM38, DSG3, MIP,
SLC22A25, SPTBN1, OR13C4, TMEM239, PIGW, OR2Y1, OSTC, DPY19L3, TCIRG1, TMEM164, PLLP, OR13C9, CD6, SURF4, OR4C3, TMEM270, PHLDA2, STK24, P2RX2, OR51A4, GABRA6, EPGN, SLC30A2, BLCAP, OPN1MW3,
SLC35A5, ABCC8, TACC1, MAGI1, SMIM2, RGS8, VN1R17P, C6orf50, CNKSR3, TACR3, PCDHA6, CYP26C1, SPATA31A7, OR51F1, ITFG1, GRIN3B, STX17, ACKR4, CD44, TMEM272, OR6C6, GAPVD1, FGFR4, IL12B, GPR50,
TMC8, OPN5, GOLM2, TMEM179, C3orf80, NECAP2, BCL2L11, CHRFAM7A, SLAMF6, SLC9D1, IZUMO2, TMEM69, SPATA31A1, MOGAT1, SYTL4, PAQR6, DLG4, RGR, MS4A5, OR52P1, KCNT2, AQP4, CASR, OR10AC1, KDELR3,
RNF122, SLAMF1, TMCO1, OR4L1, SEC11A, EPOR, MRGPRF, SPATA31A3, LRTM2, SLCO6A1, NYNRIN, PCDH12, FAM241A, GPM6A, NRSN2, THSD1, HLA-DMB, SLC22A14, DSEL, GINM1, STON2, PCDHB12, MT-CO1, OR1J2, OR9Q2,
SLC7A6, ICAM3, MAMDC2, CDC50B, NKPD1, VTI1B, EMP3, SLC71A2, ARHGEF1, TNFRSF4, RER1, OR4N4C, SUSD1, EXOC3, RALA, ASIC2, SCRIB, SLC35F2, UNC5D, AQP11, F2RL2, OR51Q1, SLC8A3, GRID2, TAS2R2,
PCDHB8, GRIA4, CD244, DNM2, VEGFA, ABCB6, RIMS1, OR51T1, NPR2, OR5T3, SLC9B1P1, GPHRB, JAK2, STK39, LINC02912, PTPN3, OR7D4, OR52I1, DPY19L2P1, TMEM156, ADCK5, ST14, OR6Q1, ZNF219, SLITRK2,
ERVV-2, TMEM176A, OR5A2, LEMD1, SIGLEC16, TBC1D3G, YRDC, KLRC3, OR4P4, RGS9, APCDD1L, FZD5, GPR34, A0AAG2SWV4, C20orf141, TMEM128, SLC39A6, SLC4A9, VANGL2, SPTA1, TSPAN14, PRRT2, DDR1, EFNA2, OR2T8,
C1orf159, RIC8A, ATP6V1B1, CTAGE4, PDZK1, OR13C7, GPR61, OR2W6P, OR5M9, OR2A5, CAV3, SLC6A16, CLDN20, SFT2D2, AREG, STMN1, SLC6A20, TRPM1, C1orf162, FZD10, NPY6RP, OR8B3, CHRNB1, LRRC37A3, PRRT3,
GABBR2, SNAPIN, HPSE, ABCG8, OR2W3, TBC1D20, HPCAL1, GPR160, HIGD1B, RRH, DHODH, TMEM238, SLC34A1, FFAR1, OR10G3, TTC8, CALM3, SLC23A3, OR2M2, TMEM244, NOX1, OR1S2, DYSF, MCHR1, SLC5A10,
ATP9A, GLT6D1, MT-ND1, OR8B2, CACNA2D1, OR5B17, TELO2, GP1BB, OR4C6, STK16, GABRA2, SLC22A6, MALL, OR52N1, PALMD, NCF1B, S1PR2, ELOVL2, OR52E2, SLC2A7, PECAM1, SMIM15, ZAN, NCF1C, OR2V2,
SMLR1, ATP11C, MMD2, TLR5, OR8S1, ITGA2, CNIH4, PTCH2, KCND3, PAQR3, MCAM, ADRA1B, COMTD1, TMOD1, TMEM250, UNC5C, OR5D3, VEGFB, TMEM276, HLA-DRA, OR10G8, EPHA1, TCTN1, KCNK12, TMEM158,
SCAMP4, RTP4, ATP4A, ODR4, OR11L1, OR2H2, Q8N9W7, PTPRU, KCNH8, GPR15, CHRNA9, PCDH8, SPATA31D3, OR51E2, PCDHGA11, SPCS2, OR10H3, PCDHGA7, MPV17, RXFP4, GPRC5A, PET100, OR6F1, GPR25, CRHR2,
FXYD3, LRFN1, FABP6, SMIM17, BCAN, OR51G2, SSTR1, MRGPRG, OR9H1, GPR17, SLC39A3, OR4K15, PEX5L, BSPRY, ARHGAP27, SSTR2, SLC14A1, MAP1LC3B2, STXBP1, OR1P1, CLDN8, GPR39, TBC1D9B, FLNC, EPHA8,
USP32, PALM3, PILRB, PCDHGB2, MFN2, EDEM3, PCDHGB5, OCSTAMP, SLC7A5P1, SEL1L3, ASIC3, AVPR1B, C1orf185, LYSMD4, PRKCB, NUCB2, TMEM87A, EBPL, TAAR3P, RHOC, FGFRL1, PCDHB18P, SLC34A3, TPBGL, GPR88,
OR8U8, ARIH2OS, HCST, CCRL2, GABRR2, NRP1, FRMD3, SSC5D, TMEM121, OR52N5, OR6C1, GPR20, ROM1, CACNA1E, SMIM22, PLAAT2, CDRT15L2, NRSN1, HRH2, LRRC53, SLC39A10, KCNN3, SLC39A2, TSPAN9, KCNK16,
PTTG1IP2, TMBIM1, OR4X2, COX15, STX1A, SDC1, PPP1R14C, OR4F15, KCNJ6, GPR180, OR4A5, SLC35A2, SLC22A23, SHH, OR2T7, TMTC2, SLC26A9, TM2D1, IL12RB2, OR10X1, ACP3, SLCO1C1, OR2I1, RGS9BP, PCDH7,
FAM8A1, TRPC5, NEDD4, STAB1, SMIM44, JAML, CD84, RNF182, TBC1D3K, CALY, CHRNG, HTR1E, FNDC3B, CCR1, CHN2, C2CD2, MYH7B, FOXO3, SPRED3, SPCS3, PTPRCAP, FXYD7, TRPC4, SEC61A2, SGPP1,
MC2R, SGCA, SCNN1B, CDH9, C18orf15, LMAN2, IL20RA, OR4F4, FKBP10, ABCA3, LRP1B, RYR1, XKR3, VN1R5, SGCD, LRRC3B, ARL1, OR2AJ1, TMTC4, TNFRSF13C, LSMEM2, PRKD3, LILRA6, IL27RA, TMEM182,
VPS29, SPEM1, CD3E, FER1L5, ASPHD1, PTPRG, OR1F2P, LHCGR, SPATA31F1, CLEC1B, TMEM120B, EXTL3, DLL1, SPATA31D4, MRGPRX3, HTR2A, OR11H7, SLC22A10, GSG1L2, ATG12, EPHB2, MARVELD2, TNFRSF12A, SMIM24, VPS35,
CLDN22, DIRAS1, TMEM52, OR4C12, GABRQ, SCN7A, LPAR6, GPR68, RIT2, HRH1, RXFP3, RPRM, B3GALT9, TLCD3B, OR4A16, PCDHA7, ADCYAP1R1, NR3C1, OR2J1, AQP12B, SLC29A2, RIC3, ECEL1, BCL2L1, GPR63,
B3GNT5, SPG21, IRGC, KNCN, TANGO6, A0AB56JHH5, LRRN2, DIRAS3, MARCO, MOB4, TMEM266, TMEM190, SCN9A, SDF2L1, ERBB4, OR2T29, B3GNT4, VCL, ATF2, OR11A1, RPP38-DT, SMIM11, OR8G5, CALCRL, OR2G6,
TNFSF13, TMEM217B, DSG1, KCNT1, UQCRFS1, CLDN4, ELOVL6, OR8H3, GPR151, PCDHGA3, OCLN, VN1R3, ELOVL3, CHRND, ENPP5, LRFN4, OR52N4, SSTR3, DIRAS2, ANKAR, TMEM171, PCDHGA12, MANSC4, SYNM, CNKSR1,
ZDHHC8, DENND5B, LRRC25, MMP23B, C3orf18, IRAK1, SCN2B, CLDN14, PCNX2, NIBAN2, DLK2, RAB30, GABRA3, TBC1D3E, PLEKHA4, TMEM144, SEMA5B, OR10V1, SLC26A5, FER, TEX261, OR5M1, RAB11A, PAQR4, MS4A4A,
GPR84, LOC112268384, CACNG8, CTAGE9, CDH4, CXorf66, CDH26, SLC13A1, SLC9B2, ICMT, PCDHAC2, MYOF, OR2T5, SMIM32, TMEM64, LASP1NB, KCND1, SSPN, IGDCC3, TMEM154, TMEM14A, RAP2C, RAB27A, SFXN4, SYT10,
OR51G1, VPS26B, TMEM37, SCN4A, C10orf105, OR6J1, FZD2, OR6V1, C2CD2L, GRIK1, LGALS3BP, LDLRAD3, CNGB1, SYT4, GRIP2, NXPE2, VPS35L, BTNL8, OR2L3, KCNK13, A3GALT2, TNFSF9, OR4D11, ITGB4, VRK2,
GAFA1, OR4Q3, CSF2RA, CTLA4, HCLS1, DLGAP4, GRIK3, FER1L6, SLCO4A1, OR2B6, TEX51, LYPD3, AKAP6, TFCP2L1, GPR155, CNGA2, SLC7A5P2, OR10J6P, SMIM46, CAPZA2, ATP5PO, TMC6, B3GNT3, KCNJ9, DEMA1,
SLCO1B3-SLCO1B7, SMIM29, OR2AK2, CTXN1, TMEM184A, TMEM115, OR1S1, SCART1, SLC22A24, PDCD1, RIMS3, LRRC3C, CDHR3, C17orf78, LINC00477, CAV2, GABRD, SERPINA9, EGFL6, IER3, AIP, GRM6, BEGAIN, UNQ5815/PRO19632, OR5W2,
GPER1, FZD3, OR6B3, OR1L1, OR13C8, TSPAN8, CLDN16, GLRA2, RHCE, SYT17, KCNAB3, OR8J1, COG3, SLC13A4, SRD5A2, SV2C, RILPL2, SHISA8, ATP1A4, OR10G6, IL3RA, OR7A17, TRPV6, TNFSF8, PTGIR,
SYT2, TMEM183A, TMEM63B, BDKRB1, OR2L8, CACNG3, TMEM198, SIGLEC7, OR8K1, SLC10A2, FAAH2, KCNC1, PTGER2, ADAM7, OR10H5, OR5D14, SLC10A5, GABRE, OR52K1, TAAR2, HAS1, RPRML, RHOB, BRICD5, PODXL2,
DCST1, TMEM89, SLAMF8, CDH17, MS4A2, PGF, OR1E3, KCNQ5, OR1L8, SLC12A7, GPR22, GCNT7, CERS3, XKR4, TMEM33, SSMEM1, MT-CO3, ASAP1, ADAM20, STMN2, ABTB3, TRPM2, GPR150, OR1N2, SCNN1A,
SHISAL1, HLA-DQA2, OR7G3, ATP13A4, FAT1, PCDHGA8, OR2C3, INAFM2, TNFRSF10B, MANSC1, MLNR, RIMS4, PIGC, GRM2, SPRN, OR52J3, OR1B1, MS4A7, OPN1MW, TCTN3, OR10AD1, SIDT2, SELP, CLDN6, RNF175,
IL12RB1, DCAF17, OR5AC1, CATSPER3, SLC12A8, KCNN1, TRHDE, TSPAN19, KDELR1, TMEM8B, TMEM38B, PCSK4, ENTREP2, IFI27, TMIE, P2RY13, STX12, CYP2D7, SLC22A11, HLA-DRB4, OR11H6, PCDHA8, GRIN2B, SREBF2, TLCD4,
EFNB3, TBC1D3D, LRRC37A2, TRHR, OR7A2P, FAXC, SLC35A4, RNF225, PACSIN1, ATP8B4, ARHGEF11, C1orf115, CD46, KCNJ15, PTPRB, SUSD6, NOTCH3, TMCO6, PALM, SCARB1, OTOP3, SSC4D, TMEM26, TIRAP, IL6R,
HECTD4, HS6ST2, P2RY11, KCNE3, RAB1C, GABRA5, CLCN4, TPSG1, MAPK8IP1, OR2K2, OR51S1, PRKCE, TSHR, KCNJ1, GABRP, MAMDC4, CCR8, SYT3, TEX50, TMPRSS11F, OR6B2, TMEM229A, ITGA8, CRLS1, HRK,
OR10A7, PIRT, OR4A8, MIR17HG, OR8H2, OR14C36, SLC9B1, SLCO1B3, PTPRF, PROKR1, FAM174A, CTAGE15, OR2M3, A0A2R8YE69, ICAM5, OR4C11, SPA17, LOXL3, SIRPB1, NAPB, IZUMO4, EPCAM, APLNR, SYT9, PAQR8,
OR2B3, ACER1, OR13C6P, TMEM87B, ATP8B1, EDEM2, FAM162B, RAMP2, PLXDC2, SSR3, LRRC4B, NTRK2, TMEM17, MROH7, OR5P3, VSNL1, FAM187B, TLR4, IZUMO3, OR10A6, SCN11A, XPR1, ATP13A5, CTXND1, TTYH2,
EDNRA, NGEF, GPR135, OR2T2, SYT5, STUM, TMEM78, SLC5A4, HCK, MED28, GNRHR2, SLC66A3, KDR, CMTM3, ATP8B2, SIGLECL1, SMIM28, GNAZ, OR2J3, CDH3, CALCR, SEC22B, OR2M7, A6NNC1, TMEM62,
CTXND2, SLC11A1, PIP5KL1, SHISAL2A, P2RY1, FXYD6P3, OR51C1, SLC35E3, RAB11FIP3, ARHGAP15, IBTK, OR13H1, TMEM232, LRTM3, FAM171A2, OR2A14, OR1M1, SLC35E2B, KCNC3, FAT4, ARMCX4, TMEM196, PRKACB, RTP5, CERS4,
CCDC107, TMEM179B, TEDDM1, TMEM38A, GRIA1, OR8K3, SLC7A2, P2RX3, CACNG1, SUSD5, AQP9, KHDC1, RHEBL1, HPSE2, OR11G2, TOR4A, CDH18, OR5H14, DNAJA2, OGFR, SMCO4, OR4K5, TYK2, TTYH3, KCNK10,
TMEM235, ZAP70, SLC24A5, HTR6, KCNH2, LY75, OR2M5, CACNA1S, ABCC9, LTB, CLDN9, TMEM60, TMEM176B, RGS14, SLC26A10P, KCNH5, OR2B11, SPEM3, KCNK18, OR5K1, LAPTM4B, OR10G9, GBGT1, C3AR1, MPL,
RNFT2, IRGM, CD53, IL13RA1, MAP1LC3B, TMEM255A, NPFFR1, ACKR3, LAPTM4A, KCNE2, NPY4R2, OSMR, GTSCR1, ATP6AP1L, PCNX3, SMIM18, SLC5A8, OR51D1, ARHGAP1, NINJ1, SLC8A1, TMEM265, OR5P2, ITGA10, SLC2A5,
CLSTN1, COX18, DEGS2, CNKSR2, KCNK2, VPS36, CD300H, COL17A1, ACVR2A, CYYR1, SHISAL2B, CDHR1, CLSTN3, MARVELD1, TMCO4, TSPAN15, ROBO2, HTR3D, SLCO3A1, SOAT2, GPR139, P2RX5, SGCE, OR4X1, TMEM54,
ORMDL2, CPEB1, SYT7, TMEM181, GPR26, EPHB4, EHBP1, SMCO1, ELOVL7, TMEM61, RAP1BL, EXT1, TRPC3, NALCN, OR2T11, HCAR3, VANGL1, RNF217, LPAR1, KIAA1549, OR4F21, OR11H12, SPATA25, PRKACA, TVP23C,
NOTCH1, NKG7, TEX28, CD3G, LMLN, LIFR, GPR149, RTL1, MAL, EPHB6, CDH2, POFUT4, SYNGR4, RET, OR2T3, RFNG, MSLNL, KCNE1, SLC35F3, SLC9C2, OR3A3, TMEM52B, TSPAN6, OR14I1, SLC6A18,
OR1A2, IL9R, PRLR, KCNJ18, SMIM21, SLCO2B1, EPHA6, SLC13A5, PCDH19, CNTNAP3B, OR13A1, PCDHA12, CRBN, CD207, FNDC10, ITPKB, OR6C4, FRMD5, CSF2RB, OR2T1, KLRB1, AGK, CDH24, OR5B21, OR4F16,
DRD3, CDC50CP, CD79B, TNFSF18, ANKRD46, CD5, TMEM185B, SLC35F5, HTR1F, LDLRAD1, SMIM45, GABRB1, TGFBR3, BTN2A1, SLC71A3P, RUVBL2, SLC7A7, LYN, RNF185, OR1L6, CYRIB, OR52B6, TMEM221, GPR82, ZBED8L,
PLAAT4, GPR156, ZACN, PCDH17, OR6Y1, NTSR1, B3GAT2, CLDN7, AXIN1, SPATA31A5, OR11H1, MYRFL, FUT9, SREBF1, CTAGE6, TRPC7, TMEM40, ABHD14A, PHB2, SLC22A20P, AQP1, CDH13, OR2A2, SFT2D1, CD248,
OR2F1, ITM2A, P2RY6, NPDC1, INAFM1, RNF222, SMCO2, OR6C68, PRRT4, EPHA4, CATSPER2, SLC9A9, POMT2, CNTFR, CACNG7, ARSH, SLC30A4, OR2AT4, SDR42E1, TP53I11, CLDN17, SPATA31D1, PCDHGA5, CD72, TMEM74B,
LFNG, MPV17L, CEND1, CNR1, OR56A1, CAPZB, CD82, SLC71A1, TMEM169, OR5C1, KRT10-AS1, TMEM51, SLC22A8, SLITRK5, LRRC57, GYPB, PTPRD, ATP2C2, CACNG5, GXYLT1, RNF223, SMIM36, CHRM3, TRPV5, FREM1,
DOCK1, MUC3B, ASIC5, SLC9A6, OR5BS1, PCDHGB6, SLC10A4, ADAM19, RXFP1, OR5AU1, LINC00052, EDEM1, OR52R1, OR4M2B, HTR1B, OR5D18, CXCR1, TMEM114, OR51B2, PCMTD1, NDUFAF4, RIN1, B3GALT2, SLC66A2, TMC4,
RTP3, PCDH18, PRKD1, OR6N1, TECPR1, OR51L1, EPHB3, OR52I2, CNPPD1, PMP22, GPR19, OR4M2, OR14A16, SPPL2C, ABCG1, LTB4R, AQP12A, MTMR7, PLP1, HTR2B, OR6C65, TMEM267, OR6P1, ANK1, OR9K2,
LINC00596, CD247, IFI27L1, OR10G2, SLITRK1, MEGF8, LRRC70, OR4C16, SMIM13, SYT14, TNFSF10, OR52H1, OR2AP1, TMEM187, TMEM14C, DMBT1, TLR6, OPRM1, RAB27B, COG2, ARHGEF12, OR3A1, B9D2, ODF4, TMC2,
PHLDA3, OR4A47, GRIN2D, OR9A4, AQP10, VSIG10L2, OR6C76, SCAI, SLC35E2A, MUCL1, CCR4, MOSPD3, ACKR1, OR4K13, SLC22A31, FAS, OR13C3, NOTCH4, SIGLEC12, GREB1, A8MWL6, SLC10A3, NPHS2, STX8, TMEM98,
ERVV-1, ACVR2B, ACKR2, SLC35E4, STOML1, OR2G3, OR5H2, FAM234B, TMEM202, GP9, SPATA31A6, HCN4, OR5AL1, AP2A2, LRFN5, CACNA2D3, MC1R, ABCC6, SPATA31E1, TYR, KCNMB2, EVA1B, ASPH, DPY19L2P2, OR5K3,
GPBAR1, OR5H1, GPR176, CLSTN2, MS4A14, PCDHGA6, METTL25B, KCNK4, OR4A4P, FAXDC2, RILPL1, NPTXR, HILPDA, SLC35F4, B3GALT4, LRRC1, ADRA2C, GRM3, TSPAN5, TMEM14EP, TMEM230, OR5AK3P, OR13C5, MKS1, TMEM106C,
TMEM129, LAMP5, VSIG4, YAP1, CIROP, PPP1R3A, OR4Q2, OR4K14, SLCO1A2, ELFN2, ST7L, AMHR2, AGTR2, NUS1, CD5L, ADORA1, OR10Q1, VEGFC, SLC2A11, STOML2, NAALADL2, OR5A1, SLAMF9, P2RX1, VSTM1,
PTGFR, OR10A2, RNF19A, OR4F6, OR8J2, NPIPB12, SVOP, PCDHA5, CX3CR1, TMEM41A, RHBDD3, PHLPP2, PDPK2P, PCDHB7, CDAN1, GPR152, ATP2B3, SCARA5, GLT8D2, FXYD4, CCKBR, GABRA1, GRIN1, SEC11C, C11orf87,
HLA-DQB2, SLC22A4, SYNPR, OR5D16, RIPK4, TMC5, GPR161, DLC1, SYNDIG1, CWH43, GABRG1, MAL2, DMTN, GGNBP1, SLC17A9, TMC1, SLC13A3, KCNK3, OR1J1, OR6C75, SDHD, NTSR2, TRPA1, TRARG1, CLEC2L,
TRPV3, NPIPB11, USP6, BTNL10P, TMEM263, OR2V1, ALK, ITGA9, INVS, RNF32-DT, ADAM21, TMEM145, EPHA2, LRRN1, SNPH, ACSBG2, RHCG, SLC9A8, YIPF7, PRRT1, OR5M10, SLC9C1, OR5J2, SPEM2, FRS3,
LRRC37B, MMP15, LEPROTL1, SPRY4, OR4D9, RHBDL2, CNTNAP1, OR10G7, Q8N1Y9, TMEM248, SGCB, OR4D10, SCN1A, OR8U9, GPR85, MCHR2, DCST2, AQP5, CNGA1, OR9A2, OR2AE1, NPIPB4, ATP9B, ENTPD8, SLCO5A1,
TMEM45A, PROM1, CIST1, NECAP1, COBLL1, TMEM254, SLC10A6, ABCC10, ADRA2B, LINGO2, ZDHHC24, UNC13C, LAPTM5, CLMP, OR52N2, IL36R, MPV17L2, TMEM200A, LILRA1, MAPK10, KRTCAP3, TMEM14DP, NTRK1, CLDN25, SPRED1,
YIPF1, HEPHL1, CXCR5, SFXN1, PCDHA10, TSPO2, VIPR1, CD99, ADGRE1, ACVR1, VN1R4, CPLANE1, PAQR7, OR2D3, CTAGE1, GPR162, OR8J3, FAM163A, OR6M1, OR5H15, TM2D2, EBI3, HTR5A, GYPE, TMC3,
GPRC6A, KLHDC7A, EFNA5, SLITRK3, SERTM1, S1PR3, SNX12, CLDN10, OR5M8, SMIM12, GABRR3, GRID1, ADORA3, PDGFA, SYPL2, TAAR1, SMIM39, LRRN4CL, TENM4, TMEM105, YWHAH-AS1, VN1R2, MFSD11, F2RL1, TEX46,
OR10A4, KCNH6, ABCA5, OR2T12, SMIM35, SUN3, COX10, OR5L1, HLA-DOA, TF, TMEM63C, B3GLCT, SYT8, OR5V1, SLCO4C1, ABCB5, TMEM233, PIGP, TLCD2, TNFRSF10D, LMAN1L, AQP6, FILIP1L, OR2T33, CMKLR2,
AP2M1, SLC10A1, PCDHGB3, TSPAN18, SELENOI, GPR35, SFT2D3, IL20RB, DSG2, LPAR4, TBC1D3, NIPSNAP1, JPH2, TMEM229B, NOX3, GPR3, LILRB5, OR9I1, SLC31A1, OTOP2, OPN1LW, CDH19, NPSR1, OR10P1, MFSD2B,
CLDN19, SYT11, C2orf92, LGR6, OCA2, EMCN, OR5AS1, EDA2R, SLC60A1, C1GALT1C1L, OR11H4, TMEM243, GRM4, UGT2A3, EPHA7, MS4A13, AVL9, SPRY3, CYSLTR2, KREMEN2

Genes annotated directly: is active in, IBA | located in, IEA (169):
AADACL2, AADACL3, AADACL4, ABCB8, ABCC12, ALDH3A1, ALDH3A2, AMIGO3, ARHGDIA, ARHGDIG, ASTN1, ATP2A3, BBS2, BBS9, CCPG1, CLIC2, CLIC3, DGCR2, DISP1, DISP2, DNAJC22, DST, DUOXA1, DUOXA2, FAABTP,
FADS6, FRRS1, GPR107, GPR108, GPR148, KCNA10, KCNA2, KCNA3, KCNA5, KCNA6, KCNB2, KCNF1, KCNG1, KCNG2, KCNG3, KCNG4, KCNQ2, KCNS1, KCNS2, KCNS3, KCNU1, KCNV1, KCNV2, LHFPL1, LHFPL2,
LHFPL6, LHFPL7, MFSD6L, MT-CYB, MYO7A, NBEA, NIPA1, NIPA2, NIPAL1, NIPAL2, NIPAL3, NIPAL4, NKAIN4, OR10J1, OR10J3, OR10J4, OR10K1, OR10K2, OR10R2, OR10T2, OR10Z1, OR12D1, OR12D2, OR12D3, OR13G1,
OR1K1, OR1R1, OR2A25, OR2A4, OR2A7, OR4E1, OR4E2, OR6K2, OR6K3, OR6K6, OR6N2, ORAI2, ORAI3, PIANP, PKD1L2, PKD1L3, PLEKHB2, PLPP4, PLPP7, PMIS2, PRRT1B, PTCHD3, PTCHD4, REELD1, RNF5,
SERINC1, SERINC2, SERINC3, SERINC4, SERINC5, SH3GLB1, SLC15A4, SLC15A5, SLC2A12, SLC2A8, SLC30A1, SLC30A10, SLC33A2, SLC35F6, SLC35G3, SLC35G4, SLC35G5, SLC35G6, SLC38A10, SLC38A11, SLC44A3, SLC45A3, SLC47A1, SLC47A2, SLC49A3,
SLC50A1, SLC67A2, SLC6A17, SLC8B1, SORT1, SPNS3, STARD10, SYNDIG1L, SYNJ1, TAS2R20, TAS2R33, TAS2R36, TAS2R9, TIAM2, TM4SF1, TM4SF18, TM4SF19, TM4SF20, TM4SF4, TM4SF5, TM9SF2, TM9SF3, TM9SF4, TMEM131, TMEM132B,
TMEM132C, TMEM132E, TMEM178B, TMEM184B, TMEM184C, TMEM209, TMEM256, TMEM86A, TMEM91, TMPRSS15, TOM1L1, TSPO, UGCG, UPK3BL1, UPK3BL2, VSTM2B, XKR5, XKR9, ZMYND19

Genes annotated directly: is active in, IEA (4):
- ATAT1 (alpha tubulin acetyltransferase 1)
- FAM168B (family with sequence similarity 168 member B)
- FREY1 (Frey regulator of sperm-oocyte fusion 1)
- PRICKLE1 (prickle planar cell polarity protein 1)

Genes annotated directly: is active in, IBA (123):
- VSTM2A (V-set and transmembrane domain containing 2A)
- MYO5B (myosin VB)
- SLC45A4 (solute carrier family 45 member 4)
- MTMR10 (myotubularin related protein 10)
- POTEE (POTE ankyrin domain family member E)
- SH3GL1 (SH3 domain containing GRB2 like 1, endophilin A2)
- POTEF (POTE ankyrin domain family member F)
- PLPP6 (phospholipid phosphatase 6)
- CYB5D2 (cytochrome b5 domain containing 2)
- KIAA0319L (KIAA0319 like)
- OSBPL9 (oxysterol binding protein like 9)
- SH3GL3 (SH3 domain containing GRB2 like 3, endophilin A3)
- ELAPOR2 (endosome-lysosome associated apoptosis and autophagy regulator family member 2)
- OAS1 (2'-5'-oligoadenylate synthetase 1)
- SH3GLB2 (SH3 domain containing GRB2 like, endophilin B2)
- APOL4 (apolipoprotein L4)
- SLC49A4 (solute carrier family 49 member 4)
- GOLT1A (golgi transport 1A)
- CLIC4 (CLIC family member 4)
- PCSK1 (proprotein convertase subtilisin/kexin type 1)
- NKAIN3 (sodium/potassium transporting ATPase interacting 3)
- ZNRF2 (zinc and ring finger 2)
- PRAF2 (PRA1 domain family member 2)
- PPL (periplakin)
- MYO5C (myosin VC)
- POTEJ (POTE ankyrin domain family member J)
- TDRD10 (tudor domain containing 10)
- UPK3B (uroplakin 3B)
- MYO15A (myosin XVA)
- FLVCR2 (FLVCR choline and putative heme transporter 2)
- MTMR12 (myotubularin related protein 12)
- MACF1 (microtubule actin crosslinking factor 1)
- ST3GAL2 (ST3 beta-galactoside alpha-2,3-sialyltransferase 2)
- SPNS1 (SPNS lysolipid transporter 1, lysophospholipid)
- VSTM4 (V-set and transmembrane domain containing 4)
- APOL6 (apolipoprotein L6)
- OSBPL10 (oxysterol binding protein like 10)
- FADS2B (fatty acid desaturase 2B (pseudogene))
- MTMR1 (myotubularin related protein 1)
- C20orf173 (chromosome 20 open reading frame 173)
- RABIF (RAB interacting factor)
- SGTB (small glutamine rich tetratricopeptide repeat co-chaperone beta)
- PLEKHA8P1 (pleckstrin homology domain containing A8 pseudogene 1)
- SLC44A5 (solute carrier family 44 member 5)
- TMEM39B (transmembrane protein 39B)
- MBOAT1 (membrane bound glycerophospholipid O-acyltransferase 1)
- EPPK1 (epiplakin 1)
- MYO7B (myosin VIIB)
- PLPP5 (phospholipid phosphatase 5)
- MBOAT2 (membrane bound glycerophospholipid O-acyltransferase 2)
- G6PC2 (glucose-6-phosphatase catalytic subunit 2)
- MTMR11 (myotubularin related protein 11)
- MTMR2 (myotubularin related protein 2)
- VSTM2L (V-set and transmembrane domain containing 2 like)
- OSBPL11 (oxysterol binding protein like 11)
- PI4KB (phosphatidylinositol 4-kinase beta)
- TMEM132A (transmembrane protein 132A)
- BAG3 (BAG cochaperone 3)
- OCRL (OCRL inositol polyphosphate-5-phosphatase)
- HID1 (HID1 domain containing)
- SPNS2 (SPNS lysolipid transporter 2, sphingosine-1-phosphate)
- ACTL8 (actin like 8)
- PARP6 (poly(ADP-ribose) polymerase family member 6)
- FLVCR1 (FLVCR choline and heme transporter 1)
- TRABD2A (TraB domain containing 2A)
- PFKM (phosphofructokinase, muscle)
- DGKQ (diacylglycerol kinase theta)
- TMEM68 (transmembrane protein 68)
- MTCH1 (mitochondrial carrier 1)
- OAS3 (2'-5'-oligoadenylate synthetase 3)
- PARP8 (poly(ADP-ribose) polymerase family member 8)
- VPS39 (VPS39 subunit of HOPS complex)
- GLTPD2 (glycolipid transfer protein domain containing 2)
- AIDA (axin interactor, dorsalization associated)
- BAG1 (BAG cochaperone 1)
- CPTP (ceramide-1-phosphate transfer protein)
- PCSK6 (proprotein convertase subtilisin/kexin type 6)
- CERT1 (ceramide transporter 1)
- APOLD1 (apolipoprotein L domain containing 1)
- BBS7 (Bardet-Biedl syndrome 7)
- DBNL (drebrin like)
- INPP4B (inositol polyphosphate-4-phosphatase type II B)
- AMIGO1 (adhesion molecule with Ig like domain 1)
- RAB10 (RAB10, member RAS oncogene family)
- MCOLN2 (mucolipin TRP cation channel 2)
- ENTPD4 (ectonucleoside triphosphate diphosphohydrolase 4)
- SLC38A7 (solute carrier family 38 member 7)
- NENF (neudesin neurotrophic factor)
- INPP4A (inositol polyphosphate-4-phosphatase type I A)
- LGSN (lengsin, lens protein with glutamine synthetase domain)
- CHIC1 (cysteine rich hydrophobic domain 1)
- GDPD4 (glycerophosphodiester phosphodiesterase domain containing 4)
- TMEM177 (transmembrane protein 177)
- TOR1AIP2 (torsin 1A interacting protein 2)
- POTEKP (POTE ankyrin domain family member K, pseudogene)
- PORCN (porcupine O-acyltransferase)
- BAG4 (BAG cochaperone 4)
- NEU3 (neuraminidase 3)
- VMP1 (vacuole membrane protein 1)
- POTEI (POTE ankyrin domain family member I)
- NEU1 (neuraminidase 1)
- APOL5 (apolipoprotein L5)
- MYO19 (myosin XIX)
- STIMATE (STIM activating enhancer)
- PEAR1 (platelet endothelial aggregation receptor 1)
- TMEM151B (transmembrane protein 151B)
- AMIGO2 (adhesion molecule with Ig like domain 2)
- ACTBL2 (actin beta like 2)
- NEU4 (neuraminidase 4)
- PLEKHA8 (pleckstrin homology domain containing A8)
- TMEM127 (transmembrane protein 127)
- GLTP (glycolipid transfer protein)
- SYNJ2 (synaptojanin 2)
- TOM1L2 (target of myb1 like 2 membrane trafficking protein)
- ARHGDIB (Rho GDP dissociation inhibitor beta)
- NBEAL1 (neurobeachin like 1)
- PTGFRN (prostaglandin F2 receptor inhibitor)
- EVPL (envoplakin)
- MTM1 (myotubularin 1)
- ILDR2 (immunoglobulin like domain containing receptor 2)
- SPACA4 (sperm acrosome associated 4)
- ENTPD7 (ectonucleoside triphosphate diphosphohydrolase 7)
- NEU2 (neuraminidase 2)

Genes annotated directly: located in, ISS; IEA (73):
PICK1, FAM241B, ABHD12, DLG2, PIK3C2G, TMUB1, PIK3AP1, EHD2, PAFAH2, ABHD16A, PLA2G4D, NCS1, ADCY1, CRK, STRN, GGT7, CYRIA, UBQLN2, PTPRN, AKIRIN2, TBC1D13, SAG, PIK3R6, DPEP3, LRP5,
GLMP, RGS16, PLCB3, GRAP, ADCY6, SELENBP1, PLSCR2, ZC3HAV1, ZFAND2B, RAC1, GGT6, GDPD3, DPEP2, VPS54, GNB5, GGT3P, SNAP25, RNF112, OLFM2, HPCA, STK11, ARRDC5, GGT5, TMEM108, NAPG,
SERP2, PPM1B, VPS45, PDE3A, SERP1, ARL6, NSMF, BCAR3, PLIN2, SLC51A, CTNNB1, ZBED3, GRK7, GRK1, GAS2, COBL, USP2, PCYT1A, SLC51B, DYNLT2, ITGAV, RAB42, PTDSS2

Genes annotated directly: is active in, IBA | located in, ISS; IEA (5):
ABHD6, ASTN2, MGLL, SH3GL2, SLC38A8

Genes annotated directly: located in, ISS (18):
- ADCY4 (adenylate cyclase 4)
- CDK5R1 (cyclin dependent kinase 5 regulatory subunit 1)
- CPNE6 (copine 6)
- CREB3L3 (cAMP responsive element binding protein 3 like 3)
- GNAI1 (G protein subunit alpha i1)
- GNB1 (G protein subunit beta 1)
- GNG2 (G protein subunit gamma 2)
- KIRREL3 (kirre like nephrin family adhesion molecule 3)
- LIPE (lipase E, hormone sensitive type)
- MCUB (mitochondrial calcium uniporter dominant negative subunit beta)
- PDLIM5 (PDZ and LIM domain 5)
- PIK3R5 (phosphoinositide-3-kinase regulatory subunit 5)
- PTPRA (protein tyrosine phosphatase receptor type A)
- RPE65 (retinoid isomerohydrolase RPE65)
- SYTL2 (synaptotagmin like 2)
- TMED10 (transmembrane p24 trafficking protein 10)
- TMED2 (transmembrane p24 trafficking protein 2)
- TREH (trehalase)

Shown not to apply (3):
- PDE4D : located in, IDA PMID:9371713
- GALK1 : located in, IDA PMID:8908517
- CREB3 : located in, IDA PMID:19779205

Complexes and other annotated entities (17):
- ATP10B (ATPase phospholipid transporting 10B (putative)): located in, IDA PMID:25947375; IEA
- ATP11B (ATPase phospholipid transporting 11B (putative)): located in, HDA PMID:19946888; IPI PMID:31571211; IEA
- ATP8B3 (ATPase phospholipid transporting 8B3): located in, NAS PMID:20961850; IEA
- Coagulation factor IXa complex: located in, IDA PMID:8632006
- Coagulation factor Va-Xa complex: located in, NAS PMID:14982929
- Coagulation factor VIIa - tissue factor complex: located in, IPI PMID:18640965
- Coagulation factor VIIIa-IXa complex: located in, NAS PMID:12524220
- Coagulation factor Xa complex: located in, NAS PMID:12524220
- Cubam cobalamin uptake receptor complex: located in, IDA PMID:14576052
- Kv7.1 channel complex: located in, NAS PMID:25441029
- LIN-10-LIN-2-LIN-7 complex, LIN7A variant: located in, NAS PMID:15863617
- LIN-10-LIN-2-LIN-7 complex, LIN7B variant: located in, NAS PMID:15863617
- LIN-10-LIN-2-LIN-7 complex, LIN7C variant: located in, NAS PMID:15863617
- PKD1-PKD2 Polycystin complex: located in, IDA PMID:30093605
- Signal recognition particle receptor complex: located in, NAS PMID:16439358
- TNFSF14-TNFRSF6B receptor-ligand complex: located in, NAS PMID:35604387
- Vacuolar proton translocating ATPase complex, ATP6V0A1 variant: located in, IDA PMID:33065002

Identifier: GO:0016020
Parent terms: is a cellular anatomical structure
Child terms with annotated genes: annulate lamellae (5); plasma membrane (5970); clathrin-coated pit (73); outer membrane (274); extrinsic component of membrane (169); organelle membrane (3921); phagophore assembly site membrane (20); nuclear outer membrane-endoplasmic reticulum membrane network (1317); coated membrane (96); side of membrane (672); plasma membrane region (1373); membrane protein complex (1307); membrane microdomain (303)
